Disease: Sacrococcygeal teratoma
Species: Homo sapiens
Database: DisGeNET, all sources
UMLS: C0559459
Class: Neoplastic Process

Score 0.1 to 0.3 (5):
MNX1, APC2, SETBP1, SETD2, NSD1

Score below 0.1, mostly text-mined (2):
- AFP (alpha fetoprotein)
- NIPBL (NIPBL cohesin loading factor)
